Set: eif3f
Species: Homo sapiens
Database: Harmonizome dataset GeneRIF Biological Term Annotations
Description: eukaryotic translation initiation factor 3, subunit F.  (NCBI Entrez Gene Database, 8665)
Set type: biological term
Association: gene-biological term associations from literature-supported statements describing functions of genes
Measurement: association by literature curation

Genes (7):
CDK11B, EIF3A, EIF3F, FBXO32, FOXO1, SRSF7, TRIM63
